allantois development
Sus scrofa, Gene Ontology annotations

The process whose specific outcome is the progression of an allantois over time, from its formation to the mature structure.

Identifier: GO:1905069
Parent terms: is a extraembryonic membrane development
Aspect: biological process
Evidence codes: IEA electronic annotation

Genes annotated directly (2):
- TAF10 (TATA-box binding protein associated factor 10): involved in, IEA
- BMP7 (bone morphogenetic protein 7): involved in, IEA
